catenin-TCF7L2 complex
Rattus norvegicus, Gene Ontology annotations

A protein complex that contains a catenin and TCF7L2 (TCF4), binds to the TCF DNA motif within a promoter element, and is involved in the regulation of WNT target gene transcription.

Identifier: GO:0071664
Synonyms: catenin-TCF4 complex
Parent terms: is a nuclear protein-containing complex
Child terms with annotated genes: beta-catenin-TCF7L2 complex (3); gamma-catenin-TCF7L2 complex (1)
Aspect: cellular component
Evidence codes: IBA biological aspect of ancestor; ISO sequence orthology

Genes annotated directly (1):
- Tcf7l2 (transcription factor 7 like 2): part of, IBA; ISO

Further genes annotated to more specific terms (3):
- Jup (junction plakoglobin)
- Ctnnb1 (catenin beta 1)
- Tcf4 (transcription factor 4)
